Weill-Marchesani syndrome 1
Danio rerio, Alliance of Genome Resources disease annotations

A Weill-Marchesani syndrome that has material basis in homozygous or compound heterozygous mutation in the ADAMTS10 gene on chromosome 19p13.

Identifier: DOID:0061273
Synonyms: ADAMTS10-RELATED CONDITION; WMS1
Parent terms: is a Weill-Marchesani syndrome; is a autosomal recessive disease
Evidence codes: IEA electronic annotation

Associated genes (1):
- adamts10 (ADAM metallopeptidase with thrombospondin type 1 motif, 10): implicated via orthology, IEA based on ADAMTS10 (Hsa)
